regulation of neural crest cell fate specification
Rattus norvegicus, Gene Ontology annotations

Any process that modulates the frequency, rate or extent of neural crest cell fate specification.

Identifier: GO:1905295
Parent terms: is a regulation of cell fate specification; is a regulation of neural crest formation; is a regulation of neural crest cell differentiation
Regulates: regulates neural crest cell fate specification
Aspect: biological process
Evidence codes: ISO sequence orthology

Shown not to apply (1):
- Bmpr1a (bone morphogenetic protein receptor type 1A): involved in, ISO
